UNCX (UNC homeobox)
Homo sapiens, ChEA3 tissue library, lymphatic

Content: genes co-expressed with the factor in samples of this tissue

Co-expressed genes (300):
CUL4AP1, FAM166AP2, REXO1L6P, VN1R69P, YPEL5P3, RP11-272P10.3, AKIRIN1P1, RP11-321E2.7, RP11-447H19.2, C2orf69P3, LUZP4, ATOH1, SOD2P1, RP11-551G24.3, RP11-321E2.9, SAGE2P, CTC-575C13.4, UBE2V1P11, AC004022.8, NEUROD4, AC136352.2, GRXCR1, AL357140.1, DYNLL1P1, MTND5P8,
RP11-321E2.8, CRIPTOP2, AL356806.3, RP3-481A17.1, MTND1P35, OR4C13, RP11-311D14.1, ZNF859P, SOX1, SALL3, CCER2, AK4P6, C18orf63, HMGB1P46, AC092568.1, ADAM24P, OR4D9, XPOTP1, OSBPL9P2, MTCO1P21, RP11-713C19.2, AC104131.1, SGO1P1, RP11-568G20.2, RP1-203P18.1,
KCTD9P3, RP5-837M10.1, RP1-136J15.5, PAICSP4, RP11-552O4.2, AP000361.2, RPL18AP15, OR7C1, SHC1P1, CBLL2, VTI1BP4, POU4F2, GAPDHP24, USH2A, RP11-25J3.2, CICP9, CEACAMP11, RP11-249L21.4, KCNJ18, RP11-560B16.5, KCND2, IRX2, AC009948.7, EZH2P1, RPS3AP39,
PTTG3P, RAC1P4, FAM90A17, CLK2P1, SEZ6L, CDK5R2, ZNF479, BARHL1, SHISAL2B, RAX, RP11-65E22.2, ZNF536, RP11-234A1.1, POU1F1, RP11-656G20.1, TFAP2B, SLC31A1P1, RP11-666O2.4, SNRPD2P1, RP6-159A1.2, SKA2P1, MTND3P22, BCRP7, CELF3, SPMAP2,
KRT18P20, PSAPL1, HNRNPH1P3, ACTL6B, KCNMB3P1, RP4-792G4.3, DNAJB3P, CTC-441N14.4, THAP12P1, ELOA3BP, AC016734.2, BRAFP1, ZMAT4, RP11-697H10.1, DUX4L32, RP11-20I20.1, RBFOX1, SLITRK1, RP11-301G23.1, MTCO3P43, LRTM2, SPATA46, TMEM25, SINHCAFP2, RP11-211A18.2,
YWHAEP5, PCDH8, NACA2, ESRRG, RP13-638C3.6, RP4-614C10.1, PRDX1P1, CHCHD2P6, ASIC4, MSI1, POLR3DP1, FDPSP2, RP13-492C18.2, AC005477.1, RP1-4G17.5, TCP10L3, HEPACAM2, ADAM11, RP11-160C18.2, PKIB, TPI1P1, ISL1, PCDHB18P, PANX3, RPS3AP34,
EIF4BP2, SSX9P, HNRNPCP6, TTLL8, CEACAMP10, USH1G, ZIM2, RP1-99E18.2, ELAVL3, CD164L2, INSM1, HMGB1P11, CHST9, RP1-179P9.3, KLHL10, PCNPP5, BCO1, SLC13A1, SYT8, SEMA3E, BEST2, RP11-475E11.9, PSG6, AQP10, SLC47A2,
KRT36, PBOV1, CNPY1, YWHAZP4, CYCSP48, RP11-101E3.5, SLC8A2, CYP2D8P, PCLO, LDHAL6FP, AHCYP4, FCN2, RP11-240E2.2, RCOR2, TMEM253, RPL7P11, LMOD2, SPHAR, IGFBPL1, RPS2P48, TAC3, CRHR2, RP11-404F10.6, PHB1P5, RP11-529F4.1,
MTATP6P26, AC021106.1, YBX1P1, ATRNL1, NANOGP1, DBF4P1, RP11-79L9.2, DPY19L2P1, MC2R, ZNF676, CFAP61, HMGN2P3, FEM1A, NPM1P35, ELAVL4, NRXN1, DPP10, POU5F1P4, NOTUM, MSH4, ATP2B3, GRM8, ATF4P3, PTPRQ, YWHAZP2,
STK32A, RGS8, SPDYE7P, NHLH1, KCNQ2, CNTNAP5, ALLC, CHEK2P2, SHC3, RP11-886H22.1, AC104057.1, C12orf56, SERINC4, RRM2P3, RP11-488L18.1, CCDC187, DPPA4, RP11-369K16.1, DLX4, ZPR1P1, PSG9, KLF2P4, TMEM215, KCNH6, SPATA2P1,
REPS1, TTL, SRRM3, AC234582.1, MYO15A, ACAN, ACRV1, RPH3A, RP11-360O19.5, PDIA2, HNRNPA1P15, ADGRA1, HTR1F, PSG1, CCNL1, POU3F2, TUBB8, AC145141.1, KCNH7, NUFIP1P1, PCDHB12, SMIM18, SSXP10, VWC2, TMEM240,
CAVIN4, UNC79, AC000095.9, DACH1, RP11-522B15.6, RP11-110J1.2, ASB11, RP11-20I23.1, SPTBN4, TUBAP2, MYT1L, CPNE6, HINT3, TRIM45, COL22A1, TEKT2, PCSK2, KCNB2, H4C12, ADCYAP1, CLEC18C, CELSR2, MTCO1P22, MCOLN3, RP11-389C8.1
